# ovarian hyperstimulation syndrome

Organism: Homo sapiens
Source: Rat Genome Database disease ontology annotations
Evidence codes: EXP inferred from experiment; IAGP association of genotype and phenotype; IDA direct assay; IEP expression pattern; ISO sequence orthology; ISS sequence or structural similarity

An ovarian disease that is characterized by cystic enlargement of the ovaries and a fluid shift from the intravascular to the third space and has symptom abdominal pain, has symptom nausea and has symptom vomiting. This disease is an iatrogenic complication of assisted reproduction technology.

Genes annotated directly (9):
- DRD2 (dopamine receptor D2): treatment, ISO PMID:25217874
- F3 (coagulation factor III, tissue factor): severity, IEP PMID:12695751
- FSHR (follicle stimulating hormone receptor): EXP from CTD; IAGP from ClinVar; IAGP from OMIM; 5 more
- IL6 (interleukin 6): IEP PMID:9322101
- KDR (kinase insert domain receptor): treatment, ISO PMID:25151950
- NR1H3 (nuclear receptor subfamily 1 group H member 3): ISS from MouseDO
- SERPINF1 (serpin family F member 1): treatment, IDA PMID:23295464
- TFPI (tissue factor pathway inhibitor): severity, IEP PMID:12695751
- VEGFA (vascular endothelial growth factor A): treatment, ISO PMID:25151950

Identifier: DOID:5425
Synonyms: OHSS; ovarian hyperstimulation syndrome, familial gestational spontaneous; ovarian hyperstimulation syndromes; ovarian response to FSH stimulation; secondary Meig's syndrome
Parent terms: is a ovarian disease; is a syndrome
